Organism: Homo sapiens
Source: Harmonizome dataset GeneRIF Biological Term Annotations
Set type: biological term
Association: gene-biological term associations from literature-supported statements describing functions of genes
Measurement: association by literature curation

Genes (28):
ABCC1, APOB, APP, ATP7B, CAV1, CCR6, CD14, CFTR, FCGRT, IFITM3, IFNA1, KIF4A, KPNB1, LY96, MAD2L1BP, MCOLN2, MMP14, NSDHL, PLSCR1, RAB11A, RAB5A, RAB7A, RAN, RGS4, SNAP25,
SORT1, STX1A, TLR4

Gene set: traffics
